Organism: Canis lupus familiaris
Source: Gene Ontology annotations
Aspect: biological process
Evidence codes: IEA electronic annotation

Genes annotated directly (1):
- SOST (sclerostin): involved in, IEA

GO term: cellular response to parathyroid hormone stimulus
Any process that results in a change in state or activity of a cell (in terms of movement, secretion, enzyme production, gene expression, etc.) as a result of a parathyroid hormone stimulus.
Identifier: GO:0071374
Parent terms: is a cellular response to hormone stimulus; is a response to parathyroid hormone
